Disease: salt and pepper syndrome
Species: Rattus norvegicus
Database: Alliance of Genome Resources disease annotations
Description: A syndrome characterized by severe intellectual disability, epilepsy, scoliosis, choreoathetosis, dysmorphic facial features and altered dermal pigmentation that has material basis in homozygous or compound heterozygous mutation in the SIAT9 gene on chromosome 2p11.2.
Identifier: DOID:0060470
Synonyms: Amish infantile epilepsy syndrome; GM3 Synthase Deficiency; INFANTILE EPILEPSY SYNDROME; infantile-onset symptomatic epilepsy syndrome; salt & pepper syndrome; SALT AND PEPPER DEVELOPMENTAL REGRESSION SYNDROME
Parent terms: is a autosomal recessive disease; is a epilepsy; is a syndrome
Evidence codes: IEA electronic annotation

Associated genes (1):
- St3gal5 (ST3 beta-galactoside alpha-2,3-sialyltransferase 5): implicated via orthology, IEA based on ST3GAL5 (Hsa)
